# Astrovirus SG nonstructural protein 1a

Organism: Homo sapiens
Source: Enrichr library Virus-Host PPI P-HIPSTer 2020
Set type: human proteins that interact, or are predicted to interact, with a virus or viral protein
Resource: http://phipster.org/

Genes (26):
YWHAB YWHAQ GRB2 ESR1 SRC CMA1 YWHAZ SFN PRSS8 STAT1 YWHAH ATM YWHAE BRCA1 YWHAG PLAU HTRA4 HSPA4 STAT3 VARS1 HTRA3 APP CTNNB1 TP53 MDM2
CD8A
